# NFYB (nuclear transcription factor Y subunit beta)

Organism: Homo sapiens
Source: ChEA3, ARCHS4 co-expression library
Content: the 300 genes whose expression follows the factor's most closely across public RNA-seq samples

Co-expressed genes (300):
SNRPE, H2AZ1, HMGB1, SRP9, SSB, FKBP3, SUMO2, MAD2L1, LSM5, NPM1, PSMA2, RAN, L1TD1, MORF4L1, PSMA4, TERF1, NAE1, LDHB, SINHCAF, HELLS, SNRPG, SUMO1, UBE2V2, CALM2, SNRPF,
VRK1, SNRPD1, HDAC2, MRPL42, PTGES3, AK6, EEF1E1, DNM2, USP44, SSBP1, CKS2, POLR3G, HAUS1, TMSB15A, CRIPTO, HMGB3, MSH2, PFDN4, RAD51AP1, TCEAL8, EIF4E, SET, PSMA3, EXOSC8, SRSF3,
PCLAF, PARPBP, HSPE1, HNRNPA1, UBE2N, ZFP42, DPY30, SMC3, STMN1, MRPS18C, NAP1L1, GMNN, DCAF13, SARNP, TXNDC17, VBP1, CNMD, POMP, TATDN1, OSTC, TMEM259, SRP14, BCCIP, MRPL50, PAICS,
RPL7, FBRS, TMEM167A, SKP1, SUB1, CXADR, CENPK, SDF4, COXFA4, ZNF738, PRPF40A, ADH5, ANXA11, NUCB1, BCAT1, TTK, EIF1AX, MRPL13, ZIC2, PPP6R1, XRCC5, SEM1, NR6A1, CCT8, SKA2,
OGFR, MINK1, SLC16A1, RAB5C, EIF3M, CACYBP, LRP10, SKA3, BTF3L4, GGCT, NASP, PSIP1, CDK1, ENAH, SBNO2, ZNF770, MVP, GULP1, STAT6, PPP1R9B, KIF20B, RPF2, PRDX3, SRSF10, MRPL47,
TMX1, PNPLA6, MYO9B, MRPL39, CENPU, GRINA, CIC, UBE2T, TLN1, HMGN3, CKS1B, ZNF22, TRIM59, ZFAND6, UPF1, ZBTB7B, MAGOHB, NUF2, GNAI2, HAT1, IDH1, DENR, ABRACL, GTF3C6, PPAT,
DNA2, TSPAN6, PRIM1, NDUFAF4, NDUFB3, MTF2, NDC80, GNB2, LSM3, PCNX3, SF3B6, PSMB5, CHPF2, ATP5MK, TFAM, EIF3E, EHBP1L1, RSL24D1, HIKESHI, TOMM5, FANCL, HMGB2, GAK, ARHGDIA, CCNG1,
MORF4L2, NUSAP1, TNFRSF1A, PITPNM1, G2E3, SLC38A10, CSE1L, ARAP1, PRKCSH, PKN1, RBX1, CBX3, RAPGEF1, TAOK2, ANAPC2, MAP3K11, UGP2, EFHD2, TYK2, PSMC6, CSNK1D, INPPL1, WDHD1, MYH9, PSMD14,
DBF4, DNAJC19, TBPL1, KIF18A, DNAJC5, GRK2, BAG6, MOB4, TRMT10C, SLIRP, EXTL2, RRP15, ILF2, NUDT21, CENPE, MOGS, CKAP2, INTS1, ZSWIM8, ZIC3, SNRPB2, GTF2A2, SALL4, MND1, PPP1R12C,
ELF4, NUFIP1, NCAPG, CNIH4, SUV39H2, SLC7A3, PACS1, PAK1IP1, COX16, LASP1, APELA, RPL39L, SYMPK, PTMA, NPLOC4, ACADVL, MED15, CWC27, VRTN, NDUFA6, CDC123, CLCN7, ZWILCH, AASS, BRIX1,
RAB1B, EIF1B, NUDT15, TMEM258, TBCA, KMT2D, OIP5, KPNA2, ARHGEF2, PRRC2A, TLE5, PDHB, MAP2K2, SUPT6H, CCNB2, SGO1, EML3, MPHOSPH6, SNRPN, GINS2, CCNB1, TMEM97, TPRKB, LARP7, TBC1D9B,
KGD4, SBF1, SNRPC, SUN2, PLXNB2, ATP6V0C, CPSF3, DLGAP5, SH3BP5L, CSK, CAPNS1, CSRP2, LENG8, P4HB, METAP2, MGAT4B, WDTC1, ABHD17A, PPP1R18, CSNK1G2, G3BP1, ANP32E, CCT2, LRRC40, TIMCC
